Organism: Homo sapiens
Source: Enrichr library Rummagene transcription factors
Set type: gene sets mined from supplementary tables of open-access papers
Resource: https://rummagene.com/

Genes (18):
IFITM2, PRDM1, IFITM3, KLF4, GDF15, WNT5A, DND1, BMP8A, BMP8B, ZP3, DMC1, CXCR4, ITGB1, SOX17, STAT3, ACVR1, ROR2, SYCP3

Set: PMC9701408-12935 2022 2792 MOESM1 ESM.pdf-2-POU5F1 POU5F1
Study: PMC9701408
